Organism: Sus scrofa
Source: Gene Ontology annotations
Aspect: biological process
Evidence codes: IBA biological aspect of ancestor; IEA electronic annotation

Genes annotated directly (5):
- STK17A (serine/threonine kinase 17a): involved in, IBA; IEA
- SFRP1 (secreted frizzled related protein 1): involved in, IEA
- BCL2L11 (BCL2 like 11): involved in, IEA
- TP63 (tumor protein p63): involved in, IEA
- STK17B (serine/threonine kinase 17b): involved in, IBA; IEA

GO term: positive regulation of fibroblast apoptotic process
Any process that activates or increases the frequency, rate or extent of fibroblast apoptotic process.
Identifier: GO:2000271
Parent terms: is a positive regulation of apoptotic process; is a regulation of fibroblast apoptotic process
Regulates: positively regulates fibroblast apoptotic process
